Organism: Rattus norvegicus
Source: Gene Ontology annotations
Aspect: biological process
Evidence codes: IEA electronic annotation

Genes annotated directly (1):
- Epm2a (EPM2A glucan phosphatase, laforin): involved in, IEA

Further genes annotated to more specific terms (37):
- Adarb1 (adenosine deaminase, RNA-specific, B1)
- Akap1 (A-kinase anchoring protein 1)
- Ankle2 (ankyrin repeat and LEM domain containing 2)
- Apc (APC regulator of WNT signaling pathway)
- Atg14 (autophagy related 14)
- Cadm4 (cell adhesion molecule 4)
- Cdk5rap1 (CDK5RAP1 mitochondrial tRNA methylthiotransferase)
- Cdk5rap3 (CDK5 regulatory subunit associated protein 3)
- Ceacam1 (CEA cell adhesion molecule 1)
- Chp1 (calcineurin-like EF-hand protein 1)
- Cib1 (calcium and integrin binding 1)
- Cnksr3 (Cnksr family member 3)
- Dnaja1 (DnaJ heat shock protein family (Hsp40) member A1)
- Dnajc3 (DnaJ heat shock protein family (Hsp40) member C3)
- Drd2 (dopamine receptor D2)
- Errfi1 (ERBB receptor feedback inhibitor 1)
- Gskip (GSK3B interacting protein)
- Inpp5k (inositol polyphosphate-5-phosphatase K)
- Iqgap1 (IQ motif containing GTPase activating protein 1)
- Lyn (LYN proto-oncogene, Src family tyrosine kinase)
- Mapk8ip1 (mitogen-activated protein kinase 8 interacting protein 1)
- Midn (midnolin)
- Niban1 (niban apoptosis regulator 1)
- Pard3 (par-3 family cell polarity regulator)
- Pdcd4 (programmed cell death 4)
- Ppia (peptidylprolyl isomerase A)
- Ppial4d (peptidylprolyl isomerase A (cyclophilin A)-like 4D)
- Prr5l (proline rich 5 like)
- Ptpn2 (protein tyrosine phosphatase, non-receptor type 2)
- Ptprc (protein tyrosine phosphatase, receptor type, C)
- Rb1 (RB transcriptional corepressor 1)
- Rgs14 (regulator of G-protein signaling 14)
- Sirt2 (sirtuin 2)
- Srcin1 (SRC kinase signaling inhibitor 1)
- Thy1 (Thy-1 cell surface antigen)
- Trib3 (tribbles pseudokinase 3)
- Zgpat (zinc finger CCCH-type and G-patch domain containing)

GO term: negative regulation of phosphate metabolic process
Any process that stops, prevents, or reduces the frequency, rate or extent of the chemical reactions and pathways involving phosphates.
Identifier: GO:0045936
Synonyms: down regulation of phosphate metabolic process; down-regulation of phosphate metabolic process; downregulation of phosphate metabolic process; negative regulation of phosphate metabolism
Parent terms: is a negative regulation of metabolic process
Regulates: negatively regulates phosphate-containing compound metabolic process
Child terms with annotated genes: negative regulation of dephosphorylation (6); negative regulation of phosphorylation (33)
